Organism: Homo sapiens
Source: CellMarker 2.0
Tissue: Peripheral blood
Condition: normal

Marker genes (6):
- GZMK (granzyme K): experiment (PMID 35172892)
- CD69 (CD69 molecule): experiment (PMID 35172892)
- CD3E (CD3 epsilon subunit of T-cell receptor complex): experiment (PMID 35172892)
- CD8A (CD8 subunit alpha): experiment (PMID 35172892)
- AQP3 (aquaporin 3 (Gill blood group)): experiment (PMID 35172892)
- CD3D (CD3 delta subunit of T-cell receptor complex): experiment (PMID 35172892)

Cell type: Memory CD8+ T cell, Peripheral blood
Cell Ontology: CL:0000909
Papers: Integrating single-cell sequencing data with GWAS summary statistics reveals CD16+monocytes and memory CD8+T cells involved in severe COVID-19. Genome medicine 2022 (PMID 35172892)
